Organism: Homo sapiens
Source: DisGeNET, all sources
Class: Disease or Syndrome

Score below 0.1, mostly text-mined (6):
- NOD1 (nucleotide binding oligomerization domain containing 1)
- CD14 (CD14 molecule)
- TLR2 (toll like receptor 2)
- TNF (tumor necrosis factor)
- FBLIM1 (filamin binding LIM protein 1)
- GOPC (golgi associated PDZ and coiled-coil motif containing)

Disease: Coronary arteritis
UMLS: C0264684
